Organism: Homo sapiens
Source: Harmonizome dataset DisGeNET Gene-Disease Associations
Set type: disease
Association: gene-disease associations curated from genetic association studies
Measurement: genetic association by data aggregation from genome-wide association and other genetic association studies

Genes (63):
MPLKIP, NLN, FOXO4, PROK2, KISS1R, FGF8, CD38, CCDC141, RNF113A, PLP1, SPG21, CCT5, B3GALT6, SOX10, ERCC3, AKT1, CEACAM5, DCC, NAGS, ALB, ATL1, SP110, PSAP, AR, TP63,
HS6ST1, CYP7B1, SEMA3A, PPP3R1, ALS2, CD6, BECN1, CTSL, MBP, GTF2H5, NOS2, IL17RD, KIF1A, SPAST, PROKR2, FGF17, TTR, SPRY4, NIPA1, NSMF, ERCC2, GTF2E2, ZFYVE26, ANOS1, CKAP2L,
SPG7, SPG11, PAH, TACR3, DUSP6, SOST, ATG7, WDR11, FGFR1, FLRT3, HESX1, CHD7, FEZF1

Set: Paraplegia
Link: https://www.disgenet.org/browser/0/1/0/C0030486
